# TSHZ1 (teashirt zinc finger homeobox 1)

Organism: Homo sapiens
Source: ChEA3 tissue library, fibroblast
Content: genes co-expressed with the factor in samples of this tissue

Co-expressed genes (300):
SIM1, OSR2, HOXA11, PTGR3, HOXA10, MAB21L1, SHOX2, MASP1, ADAM33, RNF150, GRIA1, FBLN1, TNS3, MKX, BOC, DAAM2, WNT5A, PRSS12, DENND2B, CACNA1C, ADGRA2, SLIT2, FOXF2, SMARCA2, PLA2R1,
ZBTB4, MLLT6, AHRR, THRA, ADGRD1, ARNT2, SYPL2, PTPN13, KIF26B, NBEA, AR, RP11-49I11.2, RPS4Y1, EHD3, TWIST2, HOXA13, THNSL2, REV3L, TBX5, C1RL, COL16A1, TWIST1, CNTNAP1, SPEG, KANK2,
GRIK2, KIRREL3, GRIA3, INPP4B, ADCY3, CALHM2, TUB, MRC2, LUM, FBXL7, ARRDC4, MTSS2, COLEC12, TBX3, FHL1, SMARCC2, TRIOBP, DMPK, PBX1, ATP2B4, CPZ, VSIR, FHIP2B, L1CAM, APCDD1,
USP53, CTIF, XPC, CBX7, ZCCHC24, DRAM1, SBF2, RP11-1042B17.4, INPP5A, FKBP9, ZNF395, KAT6B, EHBP1, DCLK2, TNS2, CEMIP, COL1A2, SNX29, RUNX1, MEGF6, AC240274.1, PDZRN3, IRAG1, ENPP2, SECTM1,
ITIH5, SAMD5, NIPAL2, USP9Y, KLHL29, RP11-371A22.1, TNRC18, FBLN2, PLEKHH3, SLC38A11, ACSS1, PKD1P1, SLC35E2B, SH3BP2, ZBED1, MEIS3, COL15A1, ALX4, IGFBP4, GATA2, TBX4, THBS1, ZBTB47, FAM25G, PDE4DIP,
NFATC4, DDR2, FARP1, DDX3Y, CBX6, CTDSP1, MECP2, ALPK2, TCIM, CTDSP2, MOXD1, PDE8B, KMT2C, OXTR, RP11-56P9.10, DHRS3, TSPOAP1, PODN, MAF, MXRA5, ADAMTSL5, MLLT1, THBS2, RP1-102E24.6, EVL,
KRT38, ATXN1, ZSWIM8, EVC, RARG, CTD-3057O21.1, LAMB2, HMGN3P1, COL1A1, GAS1, PIK3R1, MYLK, SLC8A1, AGGF1P6, LAYN, SETBP1, AEBP1, VGLL3, TEAD3, EPHB6, MYO1C, PIP5K1C, ADGRB2, PLCD3, SYT11,
ADAMTS1, KLF9, DENND1A, VDR, C10orf105, LAMA2, HSPA2, OSBPL5, PODNL1, PKD1, NXN, GS1-388B5.1, ZHX3, WDTC1, ARHGEF4, STIM1, JDP2, RP11-958N24.1, SEMA3D, DMWD, H6PD, DNM1, C1R, TCF4, LAMA4,
KIFC2, PDGFRB, AGPAT3, SSC5D, ALDH3B1, STRA6, RUFY3, CARD9, HR, TMTC2, EVI5L, ATF6B, OGT, GLIS2, MYT1L, TBC1D3K, TNFSF12, PRELP, CDC42BPA, NLGN4Y, NR2F2, ARHGAP23, FDPSP4, PTPRU, RP11-345I18.4,
TOM1L2, ABCC3, TLE4, SBSPON, SEMA3B, CCDC57, LOXL4, PHF21A, OLFM4, PLXND1, ARHGEF40, NUMA1, CALCOCO1, ARMC9, ZNF516, DAPK2, BCL9L, CRY2, CITED2, HDAC7, MARCKS, KIAA0513, LY6E, FBLIM1, HDAC5,
NLRC5, FBLN7, CUEDC1, LRP1, UBXN6, SLC6A9, FAM20A, CHD3, MNT, HOXA9, LMOD1, ADM, TMEM127, DST, PKD2, NUMBL, GPSM1, TRPC6, MARCHF8, IGF2, SVEP1, TBC1D17, ASH1L, ACSS3, SPHKAP,
RIPOR2, STAT6, TLE5, CBLN3, RP11-810O3.2, PDE4A, UNKL, ARHGEF25, PTK7, TPCN1, CILK1, SLC6A6, PPP1R9B, NIM1K, FZD2, NBR1, ACE, APPL2, TBKBP1, SRD5A2, CD248, ELF1, RAB11FIP3, EFHD1, GABRE
